Relations of Homo sapiens GAD1 in MSigDB transcription factor motif sets, through Pathway Commons

GAD1 has its expression controlled by CDX2; EGR1; EGR2; EGR3; HMGA1; HSF1; HSF2; ITGAL; LEF1; MECOM; MEIS1; MSX1; PITX2; RXRB; SP1; TCF3; TP53; ZEB1.